RNA-binding protein and cell line: NKRF HepG2
Species: Homo sapiens
Database: ENCODE eCLIP, as collected in the RBP Gene Set Collection v1.0
Content: genes whose RNA carries reproducible eCLIP peaks of the protein in the named cell line

Bound RNAs (1276):
ABCC2, ABCD1, ABHD12, ABHD17A, ACAP3, ACBD4, ACSF2, ACSF3, ACSL3, ACSS3, ACTB, ACTN1, ACVR2B, ADAM10, ADAP1, ADARB1, ADCY6, ADGRL1-AS1, ADRA2C, ADSS1, AFDN, AFDN-DT, AFMID, AGAP1, AGAP3,
AGBL5, AGFG2, AGO2, AGPAT3, AGRN, AGXT, AHDC1, AIFM3, AJUBA, AKAP17A, AKNA, AKT1, AKT2, ALDH4A1, ALDOA, ALOXE3P1, AMN, AMPD2, ANKMY1, ANKRD11, ANKRD12, ANKRD52, ANKRD65, ANKRD9, ANKS1A,
ANP32A, ANP32B, ANPEP, AOPEP, AP2A2, AP3D1, AP3S2, APBB2, APLP2, APP, ARAP1, ARFGEF2, ARFRP1, ARHGAP5, ARHGEF1, ARHGEF10L, ARHGEF17, ARHGEF2, ARHGEF40, ARID1A, ARID3A, ARK2N, ARPC1B, ARPIN-AP3S2, ARRDC1,
ARVCF, ASH1L, ASMER1, ASPSCR1, ASXL1, ATF4, ATG4B, ATP11A, ATP11C, ATP13A3, ATP1A1, ATP9A, ATRN, ATXN1, ATXN2, ATXN3, ATXN7L3, AXIN1, AXIN2, AZIN1, B3GNT2, B4GALNT4, B4GALT1, B9D1, BAHD1,
BAIAP2, BBC3, BCAR1, BCL6, BCL9L, BCOR, BEND3, BICD2, BICRA, BICRAL, BID, BIN3, BLACAT1, BLCAP, BMI1, BMP4, BOD1, BOK, BOP1, BRAF, BRD1, BRD2, BRD3, BRD4, BRF1,
BRPF3, BRPF3-AS1, BSG, BTBD2, BTBD3, C19orf25, C1GALT1, C1orf159, C2orf72, C3orf62, CA5A, CAB39, CABLES2, CACNA2D4, CADM1, CALM1, CALM2, CAMKK2, CAMSAP2, CAMSAP3, CAMTA1, CAPN15, CARD10, CARHSP1, CARM1,
CASP2, CBX1, CBX2, CBX4, CCDC183, CCDC183-AS1, CCDC6, CCDC85C, CCDC92, CCT6A3P, CD151, CDC14B, CDC34, CDC42, CDC42EP1, CDC42EP4, CDIP1, CDK17, CDK19, CDK2AP1, CDK3, CDK4, CDK8, CDKN1A, CDYL,
CEP170B, CEP68, CERK, CFAP410, CFL1, CFLAR, CGGBP1, CHD1, CHD6, CHD7, CHD8, CHD9, CHID1, CHKA, CHLSN, CHMP1A, CHMP4BP1, CHN2, CHST13, CHST15, CIC, CLASRP, CLIP1, CLIP2, CLPTM1L,
CLUH, CMIP, CMPK1, CMTM3, CNOT2, COG3, COL18A1, COL27A1, COMMD3-BMI1, COQ8A, COX19, CPAP, CPSF6, CRACD, CREB1, CRIM1, CRLF1, CROCCP3, CRTC1, CSNK1G2, CSNK1G3, CTBP1, CTDSP1, CTDSP2, CTDSPL,
CTIF, CTTN, CUL1, CUL4A, CUX1, CXXC5, CYB5R3, CYBA, CYGB, D2HGDH, DAGLB, DAZAP1, DBN1, DBNL, DCAF5, DCBLD2, DCTD, DCUN1D1, DDX17, DEAF1, DEF8, DENND10, DENND4A, DENND5B, DGAT1,
DGCR2, DGKG, DHFR, DHRS3, DHRSX, DHX8, DIDO1, DIP2C, DLEU2, DLGAP4, DLGAP4-AS1, DMPK, DMTN, DNAJA1, DNAJB2, DNAJC5, DNMT3A, DOCK7, DOK6, DOT1L, DPY30, DRD4, DSP, DUSP9, DUXAP9,
DVL1, DYRK1A, E2F3, E4F1, EBLN3P, ECPAS, EEF1D, EEIG1, EFNA2, EHBP1L1, EHMT1, EHMT2, EIF4A1, EIF4EBP2, EIF4G1, EIF5, EIPR1, ELAVL1, ELF2, ELL, ELOA, ELOVL2, ELOVL6, ENDOV, EPAS1,
EPB41L1, EPB41L2, EPC1, EPHA2, EPHB4, EPN1, EPS15L1, EPS8L2, ERF, ERGIC1, ERICH1, ERRFI1, ESPN, ETV5, EXD3, EXOC3L4, EXOC7, EZH2, EZR, FADS2, FAM114A1, FAM171A1, FAM193A, FAM20C, FAM216A,
FAM222B, FAM53B, FAM53C, FAM76B, FANCI, FARP1, FASN, FASTK, FAT1, FBRSL1, FBXL19, FBXL20, FBXO16, FBXO31, FBXO34, FBXO41, FBXO42, FBXW11, FBXW4, FGD5-AS1, FGFR3, FGFRL1, FKBP1B, FKBP5, FLNA,
FLNB, FMNL2, FN3K, FNDC3B, FOXK2, FOXN2, FOXN3, FOXO1, FOXP4, FOXP4-AS1, FTCD, FTX, FUOM, FXR1, G3BP1, GAB2, GAK, GAL3ST2, GALE, GALNS, GALNT1, GAMT, GAS5, GATA2-AS1, GATA4,
GATAD2A, GATD1-DT, GDI2, GDPD5, GET4, GLI4, GLUD1, GMDS, GMPS, GNA11, GNAQ, GNAS, GNG4, GNPTG, GPR35, GPRC5C, GPT2, GPX4, GRAMD1A, GRB7, GREB1, GRINA, GRTP1, GSAP, GSE1,
GTF2I, GTF2IRD1, GUK1, GXYLT2, H3-3B, HABP4, HAGH, HAPSTR1, HDAC4, HDGF, HDLBP, HELZ, HERC4, HGSNAT, HINT1, HIP1R, HIPK2, HIVEP1, HIVEP2, HK2, HLF, HM13, HMGB3, HMGCR, HNF4A,
HNRNPA3, HNRNPF, HOXA3, HPCAL1, HPN, HRAS, HS3ST3B1, HS6ST1, HSBP1L1, HSPG2, HYAL1, IARS1, IER2, IFNAR2, IFNAR2-IL10RB, IFNGR1, IGDCC3, IGF1R, IGF2, IGF2BP1, IGF2BP2, IGF2BP3, IL17RE, IMMP2L, INF2,
ING1, ING5, INHA, INO80D, INO80D-AS1, INPP5A, INS-IGF2, INTS11, IQSEC1, IRF2, ISG15, ITCH, ITGB5, ITPKA, ITPR2, JADE1, JADE2, JADE3, JAG1, JARID2, JMJD1C, JMJD4, JRK, JUP, KANK1,
KANSL1, KBTBD2, KCMF1, KCNIP2, KCNQ1OT1, KCTD15, KCTD6, KDELR2, KDM4B, KDM5B, KDM7A, KIAA0232, KIAA0930, KIF1C, KLC1, KLC4, KLF10, KLF13, KLF16, KLF3, KLF3-AS1, KLHDC4, KLHL17, KLHL24, KMT2D,
KMT2E-AS1, KPNA4, KRCC1, KRTAP5-AS1, KSR1, KTN1, L3HYPDH, L3MBTL1, LAMA5, LARP1, LARP4B, LASP1, LCOR, LDLRAP1, LEMD1, LGR4, LIFR, LIME1, LIN7A, LINC-PINT, LINC00205, LINC00261, LINC00511, LINC00963, LINC01089,
LINC01126, LINC01134, LINC01311, LINC01752, LINC01770, LITAF, LMF1, LMNB2, LMO7, LMTK1, LMTK3, LONRF1, LPCAT1, LPIN2, LRBA, LRMDA, LRP1, LRP5, LRP5L, LRP6, LRPAP1, LRRC3, LRRC75B, LRRC8D, LRRFIP1,
LSS, LTB4R, LTB4R2, LZTS2, LZTS3, MACO1, MACROD1, MAD1L1, MADD, MAEA, MAFG, MAFK, MAN2A1, MAP1LC3B, MAP2K3, MAP2K7, MAP3K1, MAP3K11, MAPK6, MAPK8, MAPKAPK2, MARCHF6, MARCKSL1, MARK4, MAT2A,
MAU2, MAVS, MBD3, MBNL3, MBTD1, MCF2L, MCRIP1, MCRIP2, MCU, MDM2, MED16, MED22, MEGF6, MELTF, MEMO1, MEPCE, METTL17, METTL9, MEX3D, MFSD12, MFSD2B, MGAT4A, MGAT4B, MGAT5, MGST2,
MIA2, MIB1, MIB2, MICAL3, MICALL2, MIDEAS, MIDN, MIER2, MIR130A, MIR130AHG, MIR135B, MIR17HG, MIR1915HG, MIR193BHG, MIR22HG, MIR3176, MIR3677HG, MIR4713HG, MIR574, MIR6805, MKNK2, MLLT1, MLLT6, MMD, MMP15,
MMP24OS, MNMIP1, MNT, MOGAT3, MPDZ, MRGBP, MROH1, MRPL23-AS1, MRPS6, MSL1, MTA1, MTA3, MTCL2, MTHFD1L, MTMR12, MTMR4, MTSS2, MTURN, MVD, MXD4, MYADM, MYC, MYH9, MYL5, MYO18A,
MYO1C, MYRF, MZF1-AS1, N4BP2L1, NAA60, NACC2, NADK2, NAP1L4, NAPB, NASP, NCK2, NCKAP1, NCLN, NCOA2, NCOR2, NDRG1, NDST1, NDUFA11, NEAT1, NECAB3, NEDD4L, NEK6, NELFCD, NEU4, NF1,
NFE2L2, NFIC, NFIL3, NFIX, NFYB, NFYC, NHERF1, NHERF2, NHSL1-AS1, NIBAN2, NINJ1, NINL, NIPBL, NKD1, NLE1, NME4, NOL4L, NOL4L-DT, NOXA1, NPAS2, NPDC1, NPEPL1, NPEPPS, NPEPPSP1, NPLOC4,
NR2C2, NR2F1, NR2F6, NR5A1, NRF1, NRIP1, NRSN2, NRSN2-AS1, NSD2, NSMF, NT5DC2, NTMT1, NUCKS1, NUFIP2, NUMBL, NXN, OAZ1, OGFR, ONECUT1, ORAI3, OSBP, OSBPL10, OSBPL2, OTUD5, OXSR1,
PACS2, PACSIN2, PAK4, PALM, PALS1, PAN3, PANK1, PARD3, PATZ1, PC, PCED1A, PCGF2, PCGF3, PCGF3-AS1, PCGF5, PCK2, PCNX1, PCSK6, PCYT2, PDCD4-AS1, PDGFB, PDPK1, PDS5B, PDXK, PEG10,
PEG3, PFKFB4, PFKL, PFN1, PFN2, PGS1, PHF10, PHF12, PHF13, PHF20, PHF21A, PHKA2, PI4KA, PIAS4, PIEZO1, PIGZ, PIK3CD, PIM1, PIM3, PIP4K2A, PIP5K1C, PISD, PKD1, PKD1P3, PKD1P6,
PKD1P6-NPIPP1, PKDCC, PKNOX1, PKP4, PLCXD1, PLEC, PLEKHA1, PLEKHA7, PLEKHF2, PLXNA1, PLXNA3, PLXNB1, PLXNB2, PLXND1, PNPLA2, PNRC1, POGZ, POLR1A, POU2F1, POU5F1, PPFIA1, PPIA, PPM1A, PPM1B, PPM1F,
PPM1H, PPP1R12C, PPP1R26, PPP1R26-AS1, PPP1R37, PPP2R2D, PPP2R3B, PPP3CA, PPP3R1, PPP4R2, PPP6R2, PPP6R3, PRDM10, PRDM2, PRELID3A, PRICKLE4, PRKAR1B, PRKCZ, PRMT1, PRMT2IP, PRNP, PROC, PROSER2, PRPF6, PRPSAP1,
PRR12, PRR5, PRR5-ARHGAP8, PRR7-AS1, PRRC2A, PRRC2B, PSORS1C3, PTBP1, PTBP3, PTGR3, PTK2, PTK7, PTMA, PTMS, PTP4A1, PTP4A3, PTPN2, PTPRF, PTPRG, PTPRK, PTPRN2, PTPRS, PUF60, PURA, PVALEF,
PVT1, PWWP2B, PXDC1, PXN, QSER1, QTGAL, R3HDM2, RAB11FIP4, RAB17, RABEP1, RABGEF1, RABL6, RAI1, RALGDS, RAN, RANBP3, RAP1GAP, RAPGEF5, RAPGEFL1, RASA1, RBBP6, RBM14, RBM14-RBM4, RBM38, RBMS1,
RBP4, RECQL5, RELA, RELT, RER1, RERE, REV1, REXO1, RFFL, RHBDF2, RHBG, RHOB, RHOC, RHOF, RIN2, RNASET2, RNF114, RNF121, RNF126, RNF213, RNF216, RNF220, RORA, RPH3AL, RPL28,
RPS6KA3, RPTOR, RRBP1, RREB1, RRM2, RTKN, RUFY3, RXRA, SACK1G, SACK1H, SAMD4B, SAP130, SARDH, SATB2, SBF1, SBF2, SBNO1, SBNO2, SCAF8, SCARF2, SCMH1, SDC1, SDC2, SDF4, SELENOO,
SEMA4C, SEMA4G, SEMA7A, SENP3-EIF4A1, SEPHS1, SEPTIN2, SEPTIN7, SEPTIN9, SERINC2, SERPINA3, SERPINF1, SERPINF2, SESTD1, SETD2, SF1, SFSWAP, SH3BP2, SH3BP4, SH3D19, SH3GLB2, SH3PXD2A, SH3TC1, SH3YL1, SHANK2, SHANK3,
SHC2, SHH, SHROOM1, SIAH1, SIN3A, SINHCAF, SIRPA, SIRT7, SKI, SLC12A4, SLC12A7, SLC16A3, SLC17A9, SLC19A1, SLC22A3, SLC22A31, SLC25A36, SLC25A39, SLC25A42, SLC26A1, SLC27A5, SLC29A4, SLC2A4RG, SLC35H1, SLC38A10,
SLC38A2, SLC38A3, SLC39A10, SLC43A1, SLC5A3, SLC66A2, SLC67A1, SLC6A8, SLC7A1, SLC7A5, SLC9D1, SLCO4A1, SLX9, SMAD2, SMAD3, SMARCA1, SMARCD2, SMG1, SMG1P1, SMG1P3, SMG5, SMO, SMPD4, SMPD4BP, SMS,
SMURF2, SMYD3, SMYD5, SNAI3-AS1, SND1, SNORC, SNORD3B-1, SNORD9, SNRNP70, SNX9, SOCS6, SOD2, SOD2-OT1, SON, SORBS3, SORL1, SP2, SP3, SPATA13, SPATS2L, SPESP1, SPHK1, SPIN1, SPIRE2, SPON2,
SPPL2B, SPRED1, SPRED2, SPRY1, SPTBN1, SQSTM1, SRC, SRCIN1, SREBF1, SRPK2, SRRM2, SS18L1, SSBP3, SSBP4, SSU72, ST3GAL6, ST7, ST7-OT4, STAG1, STAT5B, STAU2, STK11, STK24, STK39, STMN3,
STRBP, STRN4, STX16-NPEPL1, SUB1, SUMO2, SUN1, SUN2, SUZ12, SYMPK, SYNE4, SYNGR2, SYNJ2, TAB2, TAF4, TAFA5, TAOK1, TAOK2, TBC1D14, TBC1D22A, TBC1D24, TBCD, TBKBP1, TBL1X, TBPL1, TBX2-AS1,
TCEA2, TCF25, TCF3, TCF7L2, TEAD1, TEAD3, TEDC1, TEN1-CDK3, TENT4A, TERC, TET3, TEX22, TFDP1, TFEB, TFG, TGIF1, TGIF2, TGIF2-RAB5IF, THOP1, THRB, THUMPD3-AS1, TIMM13, TJP1, TJP2, TLCD4,
TLE3, TLK1, TM9SF4, TMC6, TMEM121, TMEM138, TMEM147-AS1, TMEM181, TMEM184B, TMEM259, TMEM276-ZFTRAF1, TMEM37, TMEM51, TMEM59L, TMEM63B, TMEM91, TNK2, TNPO1, TNPO2, TNRC18, TNRC6B, TNS1, TNS2-AS1, TNS3, TOR4A,
TPCN2, TPD52L2, TPM1, TPM4, TPRN, TPT1-AS1, TRA2A, TRABD, TRAF2, TRAF3, TRAF3IP2-AS1, TRAF4, TRAF7, TRAM1, TRIB3, TRIM24, TRIM25, TRIM28, TRIM56, TRIM65, TRIM8, TRIO, TRIOBP, TRIP10, TRMT44,
TRNP1, TRPC1, TRRAP, TSC22D1, TSNARE1, TSPAN14, TSPAN4, TSPAN9, TSPEAR-AS1, TST, TTC3, TTC38, TTC6, TTYH3, TUBB3, TULP4, TXLNG, TXNDC15, U2AF2, UBA2, UBALD1, UBAP2L, UBE2E1, UBE2G1, UBE2I,
UBE2J2, UBE2N, UBE2R2, UBE2W, UBE2Z, UBE3C, UBP1, UBR5, UBTF, UCK2, UCKL1, UICLM, ULK1, UNC13D, UNKL, URGCP, URGCP-MRPS24, USP10, USP22, USP3, USP34, USP7, UVSSA, VAPA, VARS1,
VASN, VASP, VAV2, VEGFA, VPS13A, VWCE, WAC, WASH8P, WDFY3, WDR5, WDR6, WNK2, WNT3, WTIP, WWC1, WWC2, XXYLT1, YAP1, YPEL5, YWHAZ, YY1, ZBED1, ZBED4, ZBTB1, ZBTB10,
ZBTB18, ZBTB2, ZBTB20, ZBTB46, ZBTB7A, ZBTB7B, ZC3H3, ZC3H7A, ZCCHC14, ZDHHC8, ZEB1, ZFHX3, ZFP36L2, ZFPM1, ZFR, ZFTA, ZFTRAF1, ZFX, ZHX2, ZIM2, ZKSCAN3, ZMIZ1, ZMIZ2, ZMYM4, ZMYND11,
ZNF217, ZNF219, ZNF236-DT, ZNF276, ZNF337, ZNF358, ZNF362, ZNF395, ZNF44, ZNF503-AS2, ZNF512B, ZNF514, ZNF516, ZNF598, ZNF644, ZNF652, ZNF706, ZNF710, ZNF767P, ZNF775, ZNF787, ZNF823, ZNF839, ZNRF3, ZSWIM6,
ZZZ3
